Organism: Homo sapiens
Source: ChEA3 tissue library, brain
Content: genes co-expressed with the factor in samples of this tissue

Co-expressed genes (299):
ALPI, RP11-506K19.1, RP11-588H23.5, OR3A3, RP11-351O2.2, UGT2A3, FAM25A, LGALS9DP, CTD-2547E10.6, RP5-944M2.4, RP11-215A19.2, RP11-192I24.1, OOSP1, RP11-403I13.9, C3orf85, RP11-403I13.4, KRTAP5-2, SAA2-SAA4, UGT2B17, RP11-788A1.1, RP11-382B18.5, DUXAP8, AF011889.5, ZBTB45P1, IGHG4,
TSSK1B, TP53TG3D, RP11-20P5.2, AC213203.1, AC055876.1, OR6E1P, C11orf97, AC027682.1, IFITM4P, XXBAC-BPG181B23.6, RPSAP35, NLRP3P1, RP11-100G15.10, RP1-73A14.1, AC007389.1, RP11-885B4.2, PIK3R6, RNASE2, RP11-368M16.7, GRIFIN, IGHG2, LA16C-60H5.7, RP11-672F9.1, MBL3P, AC005041.11,
OR5BK1P, TRPC5OS, CD48, GJB4, RP11-369J21.13, SCAMP1, RP3-465N24.5, TP53TG3, SNAPC5P1, ST3GAL1P1, RP11-392E22.5, RP11-486O13.5, RP11-69H7.2, CCDC179, RP11-496I2.5, OR5BT1P, CTD-2285G11.1, CEACAM20, AC018755.18, ABCB1, SYT14P1, RP11-249L12.1, OR2C3, ZNF705A, ACSM4,
DEFB109B, GLUD1P6, CLDN34, ENPP7P3, AL008723.1, RP4-809F18.1, RNASE3, CD177P1, MMP12, RP11-32B5.2, AL590763.16, PVALEF, VENTXP7, GPR79P, RP1-172N19.1, SPINK7, AC093724.2, IGLC1, IGKJ2, DMBT1, RP11-495P10.10, RP11-402P6.9, CRNN, OR5AH1P, GS1-259H13.13,
RP11-1223D19.2, LILRA3, RP11-131M6.1, ACSM5P1, RP11-106M3.2, DEFB109A, KRT6C, RP11-175I6.1, KRT13, RP11-303G3.6, ADAM6, GUCY2C, REG3A, RP11-343C2.9, RP11-100G15.12, GS1-600G8.4, BMS1P7, AC023908.1, RFPL1, RP11-605P22.1, AC138028.1, KRT4, TMEM139, CSPG4P11, RPL23AP1,
AL589743.1, RP11-402G3.3, SNX18P26, MAL2, RP11-402G3.5, RP11-402P6.13, RP11-513O17.1, NEURL4, RP11-84A14.6, GOLGA8M, RP11-403P17.5, SEC16B, FAM91A3P, KCNK4, AP005242.1, NEFL, RP11-301M17.1, RP11-141C7.5, CDX1, OR1D3P, PRSS2, CCND2P1, KHDRBS2, MRPL42P4, FERD3L,
CADM3, FER1L6, UOX, RP11-690I21.3, ANTXRLP1, NBEAP3, RP11-403F21.4, SLC6A21P, SLC25A24P1, RP11-955H22.2, INHCAP, ANKRD62P1, AC010642.2, PDZK1P1, TRGV1, DEFB109D, SFTA2, ZP3RP, DEFB131A, AC068279.3, AC004381.8, RP11-508N22.9, FMO2, VPS11, RP11-903H12.5,
LY6D, FAM238A, PGBD4P3, RNF186, LINC02881, YTHDF3, KIAA0040, RP11-73B2.6, LYPD8, DPYS, PFN1P4, RP11-123K3.4, PPP1R9B, PFN1P3, RP11-481L19.3, R3HDM2P1, RP11-206L10.8, F11, AHCYP8, AC010547.9, RP11-50E11.2, XXBAC-BPG32J3.20, RP11-23J9.6, AC131097.4, AL365273.1,
TRIM26BP, RP11-15B24.3, BMS1P21, GPR61, CH17-478G19.2, RP11-763B22.3, PINK1, GHRHR, HSFY2, CA7, PARP4P3, SASH3, RP11-218C23.1, IFNWP19, MGAM2, CATSPERZ, C14orf180, TNF, BMS1P3, OR8T1P, SYT16, RP11-474N8.9, RPS21P4, CSPG4P5, CSAG1,
RP11-58C22.1, SERGEF, BP-2171C21.2, ENPP7P4, RP11-248C1.3, CAPN3, RP11-23J9.7, CALML3, CYP4A26P, PRSS51, CTB-161M19.2, CDR1, PCED1B, KRT18P34, GJA5, RP11-433C9.3, IL6, CDK3, ENPP7P1, DUXAP9, ZBTB45P2, BMS1P22, TMEM238L, AC073135.8, CICP6,
CDIPTOSP, PPP1R2, MOXD2P, AC130709.1, FCGR1A, LILRA1, C1QTNF3-AMACR, AC073464.7, GPR146, CYP2G1P, ADAM20P1, SMIM10L2A, CLSTN2, RP11-250H24.2, GXYLT1P4, ACSM5, RP13-210D15.4, NUTM2A, RP11-119J18.1, AC010731.4, PDPK2P, ZFP92, IGHG3, FGF7P2, OSTN,
FAM91A1, CIDEC, OR4N2, ZBTB32, PTCHD3P1, GAL3ST2, SLC38A3, RP11-810K23.6, CSPG4P13, FAM86KP, FAM90A24, RP11-569D9.5, VWFP1, KCNQ1, NCBP2L, HCG27, IGKC, SMIM10L2B, CPSF1P1, GPR55, FAM90A1, CES1P2, RP11-74M13.5, RP11-262H14.11

Transcription factor: ASCL5 (achaete-scute family bHLH transcription factor 5)
